Organism: Homo sapiens
Source: miEAA, miRWalk GO mature

microRNAs (32):
hsa-miR-135a-5p hsa-miR-98-5p hsa-let-7c-5p hsa-miR-320a-3p hsa-miR-429 hsa-miR-20a-5p hsa-miR-449c-5p hsa-miR-423-5p hsa-miR-335-5p hsa-miR-146b-3p hsa-miR-145-5p hsa-miR-224-5p hsa-miR-21-5p hsa-let-7c hsa-miR-34b-3p hsa-miR-24-3p hsa-miR-148b-3p hsa-miR-378a-3p hsa-let-7g-5p hsa-miR-34c-5p hsa-miR-17-5p hsa-let-7a-5p hsa-miR-34b-5p hsa-miR-26a-5p hsa-miR-320b
hsa-miR-451a hsa-let-7b-5p hsa-miR-26b-5p hsa-miR-197-3p hsa-miR-744-5p hsa-miR-34a-5p hsa-let-7f-5p

microRNA set: GO2000573 positive regulation of dna biosynthetic process
